# Cachexia

Organism: Homo sapiens
Source: Rat Genome Database disease ontology annotations
Evidence codes: EXP inferred from experiment; IAGP association of genotype and phenotype; IDA direct assay; IEP expression pattern; ISO sequence orthology

General ill health, malnutrition, and weight loss, usually associated with chronic disease.

Genes annotated directly (36):
- ATP2A1 (ATPase sarcoplasmic/endoplasmic reticulum Ca2+ transporting 1): ISO PMID:23200745
- ATP2A2 (ATPase sarcoplasmic/endoplasmic reticulum Ca2+ transporting 2): ISO PMID:23200745
- AZGP1 (alpha-2-glycoprotein 1, zinc-binding): IEP PMID:21245862
- BARD1 (BRCA1 associated RING domain 1): ISO PMID:16685375
- CD27 (CD27 molecule): EXP from CTD PMID:17878525
- CDH6 (cadherin 6): EXP from CTD PMID:17878525
- CEBPB (CCAAT enhancer binding protein beta): treatment, ISO PMID:27122162
- COQ7 (coenzyme Q7, hydroxylase): susceptibility, ISO PMID:23166727
- CXCL8 (C-X-C motif chemokine ligand 8): EXP from CTD PMID:17878525
- DDX42 (DEAD-box helicase 42): ISO PMID:14718385
- GDF15 (growth differentiation factor 15): EXP from CTD PMID:30782979
- GHRL (ghrelin and obestatin prepropeptide): EXP from CTD PMID:17347304; IEP PMID:12576449
- IGF1 (insulin like growth factor 1): EXP from CTD PMID:30782979
- IL1B (interleukin 1 beta): ISO PMID:15005009
- IL1RN (interleukin 1 receptor antagonist): ISO PMID:15005009
- IL6 (interleukin 6): EXP from CTD PMID:17878525; ISO PMID:9110147
- JAK2 (Janus kinase 2): treatment, ISO PMID:28489606
- LPIN1 (lipin 1): ISO PMID:14718385
- LTA (lymphotoxin alpha): susceptibility, IAGP PMID:18953879
- MAP3K7 (mitogen-activated protein kinase kinase kinase 7): treatment, ISO PMID:30554141
- MC4R (melanocortin 4 receptor): ISO PMID:20371568
- MEFV (MEFV innate immunity regulator, pyrin): IAGP from ClinVar PMID:10090880
- MSTN (myostatin): ISO PMID:18578694
- MYD88 (MYD88 innate immune signal transduction adaptor): ameliorates, ISO PMID:31138662
- NALCN (sodium leak channel, non-selective): IAGP from ClinVar PMID:26923739
- PARL (presenilin associated rhomboid like): ISO PMID:16839884
- PPARA (peroxisome proliferator activated receptor alpha): IEP PMID:17459894
- PTGS2 (prostaglandin-endoperoxide synthase 2): EXP from CTD PMID:17878525
- PTHLH (parathyroid hormone like hormone): EXP from CTD PMID:17878525
- SLC25A4 (solute carrier family 25 member 4): ISO PMID:23200745
- TFAM (transcription factor A, mitochondrial): IEP PMID:17459894
- TGFB1 (transforming growth factor beta 1): IDA PMID:2054795
- TNF (tumor necrosis factor): EXP from CTD PMID:17878525; ISO PMID:16077938
- TNFRSF1A (TNF receptor superfamily member 1A): EXP from CTD PMID:18801959; ISO PMID:16077938
- TYMP (thymidine phosphorylase): IAGP from ClinVar PMID:15781193
- ZFP36 (ZFP36 zinc finger CCCH-type): EXP from CTD PMID:12756304

Identifier: DOID:9007346
Parent terms: is a Emaciation
